# regulation of antimicrobial peptide biosynthetic process (GO:0002805)

Organism: Drosophila melanogaster
Source: FlyEnrichr library GO Biological Process GeneRIF Predicted zscore
Set type: genes predicted for the term from their co-expression with genes already linked to it

Genes (68):
CecA1, CecB, Nha2, Tg, Dys, Idgf1, Plp, Rim2, sls, Sap-r, if, siz, Lip4, fbl, anchor, tud, AkhR, Rel, mxt, nec, Atg2, ACC, Acsl, Dif, Tango1,
Spn42Da, Tep4, Indy, rhea, Gba1b, AttA, PGRP-LB, Stat92E, PGRP-LA, Sesn, PGRP-SD, Lpin, SPE, Spn42Dd, Mtk, par-1, Khc-73, Wdr62, Mhcl, stac, PGRP-LF, chico, Dro, Itpr, vri,
subdued, cnc, Mctp, Zip89B, Hnf4, dnr1, Esyt2, eas, IP3K2, pug, gzl, Mical, shot, Apoltp, apolpp, Idgf2, LpR2, foxo
